# autophagy: decreased duration

Organism: Saccharomyces cerevisiae S288C
Source: Saccharomyces Genome Database phenotype annotations

The delivery and degradation of autophagy markers to the vacuole via the autophagic pathway.

Genes whose perturbation gives this phenotype (1):
- TAG1 (Tag1p): null, classical genetics, nitrogen starvation, alkaline phosphatase (ALP) activity assayed using cytosolic Pho8Δ60 is increased like wt but exhibit PMID:33536246
